Organism: Canis lupus familiaris
Source: Gene Ontology annotations
Aspect: biological process
Evidence codes: IEA electronic annotation

Genes annotated directly: involved in, IEA (5):
- ETF1
- GSPT1 (G1 to S phase transition 1)
- OGFOD1 (2-oxoglutarate and iron dependent oxygenase domain containing 1)
- SHFL (shiftless antiviral inhibitor of ribosomal frameshifting)
- UPF1 (UPF1 RNA helicase and ATPase)

Further genes annotated to more specific terms (3):
EIF5A, EIF5A2, JMJD4

GO term: regulation of translational termination
Any process that modulates the frequency, rate or extent of translational termination.
Identifier: GO:0006449
Parent terms: is a regulation of translation; is a regulation of protein-containing complex disassembly
Regulates: regulates translational termination
Child terms with annotated genes: positive regulation of translational termination (3)
